Gene list: Removal of licensing factors from origins
Species: Homo sapiens
Database: Harmonizome dataset Reactome Pathways 2014
Link: http://www.reactome.org/PathwayBrowser/#/R-HSA-69300
Set type: pathway

Genes (72):
CCNA1 CCNA2 CDC6 CDK2 CDKN1A CDKN1B CDT1 FZR1 GMNN MCM10 MCM2 MCM3 MCM4 MCM5 MCM6 MCM7 MCM8 ORC1 ORC2 ORC3 ORC4 ORC5 ORC6 PSMA1 PSMA2
PSMA3 PSMA4 PSMA5 PSMA6 PSMA7 PSMA8 PSMB1 PSMB10 PSMB11 PSMB2 PSMB3 PSMB4 PSMB5 PSMB6 PSMB7 PSMB8 PSMB9 PSMC1 PSMC2 PSMC3 PSMC4 PSMC5 PSMC6 PSMD1 PSMD10
PSMD11 PSMD12 PSMD13 PSMD14 PSMD2 PSMD3 PSMD4 PSMD5 PSMD6 PSMD7 PSMD8 PSMD9 PSME1 PSME2 PSME3 PSME4 PSMF1 RB1 RPS27A UBA52 UBB UBC
